Organism: Bos taurus
Source: Gene Ontology annotations
Aspect: biological process
Evidence codes: IBA biological aspect of ancestor; IEA electronic annotation; ISS sequence or structural similarity

Genes annotated directly (6):
- ALOX15 (arachidonate 15-lipoxygenase): involved in, ISS; IEA
- EPPK1 (epiplakin 1): involved in, IBA; IEA
- FGF10 (fibroblast growth factor 10): involved in, IBA; IEA
- PAK1 (p21 (RAC1) activated kinase 1): involved in, ISS
- SMPD1 (sphingomyelin phosphodiesterase 1): involved in, ISS; IEA
- WNT5A (Wnt family member 5A): involved in, ISS; IEA

Genes annotated directly: involved in, IEA (16):
GATA4 CORO1B HPSE ERBB2 EPB41L4B TSKU NOTCH2 FGF2 NOG IGF1 MIA3 CDKN1A SRF YAP1 FGF1 DCBLD2

Genes annotated directly: involved in, IBA (4):
- ARHGEF19 (Rho guanine nucleotide exchange factor 19)
- DSP (desmoplakin)
- EVPL (envoplakin)
- PPL (periplakin)

Further genes annotated to more specific terms (104):
F11 ITGB3 PF4 ACVRL1 FN1 TOR1A APOH ANGPTL1 F13A1 DDR1 F2RL2 COL5A1 SLC6A4 ARHGAP35 ANGPTL4 F2 GATA2 FGB HGFAC THBS1 ENTPD1 P2RY1 ANGPTL2 CD40LG PRCP
MMP12 LRG1 ADRA2C UBASH3B HBEGF F5 PLEK F9 CHMP6 TUBB1 RHOA FBLN1 FERMT3 ANGPT2 F2RL1 BLOC1S3 FGG KDR TFPI2 HMOX1 VKORC1 CD34 TRIM72 HIF1A F2RL3
ODAM PROC SYT7 SERPINA10 STXBP3 ADRA2B F3 HRG PPIA MCAM PLET1 FGA MYH9 ITPR3 ADIPOR2 P2RY12 CD44 MYOF ITGA5 E1B863 PROZ FER1L5 F7 ANGPT4 CHMP4A
GP1BA ANGPTL3 DYSF ADRA2A CLDN1 CHMP4C GATA1 GP9 ANGPT1 VWF F2R F8 CHMP1B F10 CHMP3 SERPIND1 F12 ANGPTL6 ADAM17 GP5 ANGPTL7 ARL8B FZD7 ANO5 TYRO3
CHMP5 TREML1 RHOC FGL1

GO term: wound healing
The series of events that restore integrity to a damaged tissue, following an injury.
Identifier: GO:0042060
Parent terms: is a response to wounding
Child terms with annotated genes: plasma membrane repair (15); wound healing involved in inflammatory response (3); blood coagulation (65); positive regulation of epithelial cell proliferation involved in wound healing (4); angiogenesis involved in wound healing (7); epiboly involved in wound healing (14)
